# Notch signaling pathway (GO:0007219)

Organism: Danio rerio
Source: FishEnrichr library GO Biological Process GeneRIF Predicted zscore
Set type: genes predicted for the term from their co-expression with genes already linked to it

Genes (62):
mdka crispld2 fbn3 il6st hey1 hapln1a boc cc2d2a pdgfrb cdh2 tgfb1a cldn5a cyp26c1 robo4 piezo1 serpinh1b drc4 foxc1b fgfr2 lrp5 ephb4b cep72 arxa dmrta2 frem1b
quob yap1 col12a1b crabp2a zbtb16a spry4 cemip2 cxcl18b gli2b notch3 cfap53 daw1 ahi1 cdon ttll3 sycp1 kdm6ba cetn4 meis1b jdp2b lmx1bb klf4 gli1 kif17 gli2a
dnaaf4 cdkl1 tp63 odad3 col4a6 igf2bp1 col18a1a her2 stat6 vclb klf6a greb1
